Organism: Homo sapiens
Source: Enrichr library Jensen DISEASES
Set type: genes associated with a disease
Resource: http://diseases.jensenlab.org/

Genes (22):
- ADA (adenosine deaminase)
- ART1 (ADP-ribosyltransferase 1)
- CD27 (CD27 molecule)
- CD69 (CD69 molecule)
- DOCK8 (dedicator of cytokinesis 8)
- FAS (Fas cell surface death receptor)
- FCGR3A (Fc gamma receptor IIIa)
- FCGR3B (Fc gamma receptor IIIb)
- FOXP3 (forkhead box P3)
- GIMAP4 (GTPase, IMAP family member 4)
- GIMAP5 (GTPase, IMAP family member 5)
- IL15 (interleukin 15)
- IL2RG (interleukin 2 receptor subunit gamma)
- IL7 (interleukin 7)
- IL7R (interleukin 7 receptor)
- LCK (LCK proto-oncogene, Src family tyrosine kinase)
- MYSM1 (Myb like, SWIRM and MPN domains 1)
- RAG1 (recombination activating 1)
- RAG2 (recombination activating 2)
- S1PR1 (sphingosine-1-phosphate receptor 1)
- SPHK2 (sphingosine kinase 2)
- UNC119 (unc-119 lipid binding chaperone)

Gene set: Lymphopenia
